Organism: Dictyostelium discoideum
Source: Gene Ontology annotations
Aspect: cellular component
Evidence codes: IBA biological aspect of ancestor; IEA electronic annotation; ISS sequence or structural similarity

Genes annotated directly (6):
- vps18 (7-fold repeat in clathrin and VPS proteins repeat-containing protein): part of, ISS; IBA
- vps16 (hypothetical protein): part of, ISS; IBA
- vps39 (citron-like domain-containing protein): part of, ISS
- vps33 (Sec1-like family protein): part of, ISS
- vps11 (7-fold repeat in clathrin and VPS proteins repeat-containing protein): part of, ISS; IBA
- vps41 (7-fold repeat in clathrin and VPS proteins repeat-containing protein): part of, ISS; IBA; IEA

GO term: HOPS complex
A multimeric protein complex that associates with the vacuolar membrane, late endosomal (multivesicular body) and lysosomal membranes. HOPS is a tethering complex involved in vesicle fusion.
Identifier: GO:0030897
Parent terms: is a membrane protein complex; is a vesicle tethering complex
